# PMC2860555__F1

Organism: Homo sapiens
Source: Harmonizome dataset PFOCR Pathway Figure Associations 2024
Set type: pathway
Association: protein-pathway associations extracted from figures in published literature
Measurement: association by literature curation

Endosomal and cytoplasmic pathways for virus recognition and IFN production (Pathway Figure Optical Character Recognition, )

Genes (11):
IRAK1, IRAK4, IRF3, IRF7, MAVS, MYD88, TBK1, TLR3, TLR7, TLR8, TRAF6

Study: PMC2860555
Link: https://pfocr.wikipathways.org/figures/PMC2860555__F1.html
